PMC3149740 F5
Homo sapiens, Enrichr library PFOCR Pathways 2023

Study: PMC3149740
Set type: genes read from a pathway figure of a published paper
Resource: https://pfocr.wikipathways.org/

Genes (9):
- BAD (BCL2 associated agonist of cell death)
- BAX (BCL2 associated X, apoptosis regulator)
- BID (BH3 interacting domain death agonist)
- BIK (BCL2 interacting killer)
- BMF (Bcl2 modifying factor)
- BOK (BCL2 family apoptosis regulator BOK)
- FADD (Fas associated via death domain)
- HRK (harakiri, BCL2 interacting protein)
- TRADD (TNFRSF1A associated via death domain)
